Organism: Homo sapiens
Source: CellMarker 2.0
Tissue: Liver
Condition: Hepatocellular Carcinoma

Marker genes (10):
- CD38 (CD38 molecule): experiment (PMID 32659053)
- CHI3L2 (chitinase 3 like 2): experiment (PMID 32659053)
- HMMR (hyaluronan mediated motility receptor): experiment (PMID 32659053)
- IGLC3 (immunoglobulin lambda constant 3 (Kern-Oz+ marker)): experiment (PMID 32659053)
- MKI67 (marker of proliferation Ki-67): experiment (PMID 32659053)
- PCLAF (PCNA clamp associated factor): reported as KIAA0101; experiment (PMID 32659053)
- PI3 (peptidase inhibitor 3): experiment (PMID 32659053)
- TOP2A (DNA topoisomerase II alpha): experiment (PMID 32659053)
- TYMS (thymidylate synthetase): experiment (PMID 32659053)
- UBE2C (ubiquitin conjugating enzyme E2 C): experiment (PMID 32659053)

Cell type: Exhausted T(Tex) cell, Liver, Hepatocellular Carcinoma
Cell Ontology: CL:0011025
Papers: Analysis of single-cell RNAseq identifies transitional states of T cells associated with hepatocellular carcinoma. Clinical and translational medicine 2020 (PMID 32659053)
